mesothoracic tarsal bristle longitudinal row 1
Drosophila melanogaster, FlyBase phenotype annotations (phenotypic class, or the anatomical structure affected)

Longitudinal bracted bristle row of the adult tarsi of the mesothoracic leg. It is at a ventro-posterioventral position.

Identifier: FBbt:00004395
Parent terms: is a mesothoracic tarsal bristle longitudinal row

Genes whose perturbation gives this phenotype (4):
- ci (cubitus interruptus): ci<D> PMID:8482414
- fu (fused): fu<1> PMID:8482414
- hh (hedgehog): hh<bar3> PMID:8482414
- l(1)63 (lethal (1) 63): l(1)63<1> (heat sensitive) PMID:28305528
